GO term: intraciliary transport involved in cilium assembly
Species: Xenopus tropicalis
Database: Gene Ontology annotations
Description: The bidirectional movement of large protein complexes along microtubules within a cilium that contributes to cilium assembly.
Identifier: GO:0035735
Parent terms: is a intraciliary transport; part of cilium assembly
Aspect: biological process
Evidence codes: IBA biological aspect of ancestor; IEA electronic annotation

Genes annotated directly (2):
- cep131 (centrosomal protein 131kDa): acts upstream of or within, IEA
- dync2li1 (dynein, cytoplasmic 2, light intermediate chain 1): acts upstream of or within, IEA | involved in, IBA

Genes annotated directly: involved in, IBA (4):
ift56, ift74, ssx2ip, ssx2ipl
